Organism: Homo sapiens
Source: miEAA, NPInter mature

microRNAs (95):
hsa-miR-326 hsa-miR-205-5p hsa-miR-211-3p hsa-miR-1197 hsa-miR-424-5p hsa-miR-378e hsa-miR-187-3p hsa-miR-503-3p hsa-miR-204-3p hsa-miR-3666 hsa-miR-15b-5p hsa-miR-490-3p hsa-miR-501-3p hsa-miR-708-3p hsa-miR-874-3p hsa-miR-221-3p hsa-miR-196b-3p hsa-miR-3184-3p hsa-miR-4295 hsa-miR-339-5p hsa-miR-519d-3p hsa-miR-331-3p hsa-miR-151a-3p hsa-miR-3064-3p hsa-miR-149-3p
hsa-miR-374c-5p hsa-miR-532-3p hsa-miR-212-5p hsa-miR-362-5p hsa-miR-3129-5p hsa-miR-6835-3p hsa-miR-491-3p hsa-miR-3139 hsa-miR-106a-3p hsa-miR-497-3p hsa-miR-5688 hsa-miR-130a-3p hsa-miR-655-3p hsa-miR-378i hsa-miR-338-3p hsa-miR-106b-3p hsa-miR-1306-3p hsa-miR-379-3p hsa-miR-378a-5p hsa-miR-495-3p hsa-miR-195-3p hsa-miR-103a-2-5p hsa-miR-18a-3p hsa-miR-329-3p hsa-miR-33b-3p
hsa-miR-155-3p hsa-miR-20b-3p hsa-miR-132-3p hsa-miR-296-3p hsa-miR-378b hsa-miR-16-1-3p hsa-miR-454-3p hsa-miR-422a hsa-miR-146a-3p hsa-miR-378h hsa-miR-33a-3p hsa-miR-186-3p hsa-miR-3529-5p hsa-miR-652-3p hsa-miR-494-3p hsa-miR-301a-3p hsa-miR-502-5p hsa-miR-130b-3p hsa-miR-139-3p hsa-miR-3681-3p hsa-miR-488-3p hsa-miR-330-3p hsa-miR-670-5p hsa-miR-301b-3p hsa-miR-5590-3p
hsa-miR-146b-5p hsa-miR-455-3p hsa-miR-526b-3p hsa-miR-425-5p hsa-miR-28-3p hsa-miR-378c hsa-miR-7153-5p hsa-miR-93-3p hsa-miR-370-3p hsa-miR-184 hsa-miR-144-3p hsa-miR-6504-3p hsa-miR-151b hsa-miR-378d hsa-miR-216a-3p hsa-miR-18b-5p hsa-miR-378f hsa-miR-493-5p hsa-miR-433-3p hsa-miR-423-5p

microRNA set: NONHSAG014490
